caudal division of the internal carotid artery
Danio rerio, Alliance of Genome Resources curated wild-type expression

Branch of the internal carotid artery that extends caudally along the sides of the midbrain and eventually drains into the basilar artery via the posterior communicating artery.

Identifier: ZFA:0001051
Synonyms: CaDI; posterior cerebral carotid artery; posterior rami of the cerebral carotid artery
Parent terms: is a anatomical entity; is a artery; part of internal carotid artery
Aspect: zebrafish anatomy

Genes expressed here (10):
- edn1 (endothelin 1): (Pharyngula:Prim-25, RNA in situ) PMID:21389051
- tie1 (tyrosine kinase with immunoglobulin-like and EGF-like domains 1): (Pharyngula:Prim-25, RNA in situ) PMID:12050147
- sox7 (SRY-box transcription factor 7): (Pharyngula:Prim-25, RNA in situ) PMID:38727966; (Hatching:Long-pec, RNA in situ) PMID:38727966
- efnb2a (ephrin B2a): (Pharyngula:Prim-25, RNA in situ) PMID:25969392
- cdh5 (cadherin 5): (Pharyngula:Prim-25, RNA in situ) PMID:25969392; (Pharyngula:Prim-25, RNA in situ) PMID:38727966; 1 more
- erg (ETS transcription factor ERG): (Pharyngula:Prim-5, RNA in situ) PMID:19027849; (Pharyngula:Prim-15, RNA in situ) PMID:19027849
- hey2 (hes related family bHLH transcription factor with YRPW motif 2): (Pharyngula:Prim-25, RNA in situ) PMID:25969392
- cxcr4a (C-X-C motif chemokine receptor 4a): (Pharyngula:Prim-25, RNA in situ) PMID:38727966; (Hatching:Long-pec, RNA in situ) PMID:31828546
- mcamb (melanoma cell adhesion molecule b): (Pharyngula:Prim-5, RNA in situ)
- acvrl1 (activin A receptor like type 1): (Pharyngula:Prim-5, RNA in situ) PMID:38727966; (Hatching:Long-pec, RNA in situ) PMID:38727966; 6 more
